Organism: Homo sapiens
Source: miEAA, GO Annotations indirect mature

microRNAs (391):
hsa-miR-4709-3p, hsa-miR-2110, hsa-miR-455-3p, hsa-miR-146a-5p, hsa-let-7a-2-3p, hsa-miR-3174, hsa-miR-4530, hsa-miR-154-5p, hsa-miR-593-3p, hsa-miR-548x-3p, hsa-miR-330-3p, hsa-miR-421, hsa-miR-4694-5p, hsa-miR-1321, hsa-miR-6129, hsa-miR-6504-3p, hsa-miR-6818-3p, hsa-miR-218-5p, hsa-miR-548am-3p, hsa-miR-4510, hsa-miR-6781-3p, hsa-miR-361-3p, hsa-miR-3927-3p, hsa-miR-335-5p, hsa-let-7b-5p,
hsa-miR-548ae-3p, hsa-miR-3613-3p, hsa-let-7a-5p, hsa-miR-4753-3p, hsa-miR-4676-5p, hsa-miR-6845-3p, hsa-miR-4787-3p, hsa-miR-4768-3p, hsa-miR-589-5p, hsa-miR-4695-5p, hsa-miR-6770-5p, hsa-miR-4271, hsa-miR-362-3p, hsa-miR-4297, hsa-miR-183-5p, hsa-miR-493-5p, hsa-miR-499b-5p, hsa-miR-6772-5p, hsa-miR-296-3p, hsa-miR-526b-5p, hsa-miR-196b-5p, hsa-miR-6133, hsa-miR-4252, hsa-miR-6776-5p, hsa-miR-888-3p,
hsa-miR-2682-3p, hsa-miR-4708-5p, hsa-miR-4438, hsa-miR-6871-5p, hsa-miR-497-5p, hsa-miR-6868-3p, hsa-miR-548ar-3p, hsa-miR-6790-5p, hsa-miR-6074, hsa-miR-3916, hsa-miR-424-5p, hsa-miR-216b-5p, hsa-miR-2277-3p, hsa-miR-148b-3p, hsa-miR-6761-5p, hsa-miR-5692b, hsa-miR-6797-5p, hsa-miR-143-3p, hsa-miR-6817-3p, hsa-miR-766-5p, hsa-miR-519c-3p, hsa-miR-6895-3p, hsa-miR-378a-5p, hsa-miR-1226-3p, hsa-miR-4251,
hsa-miR-548bb-3p, hsa-miR-7107-5p, hsa-miR-548p, hsa-miR-6134, hsa-miR-4779, hsa-miR-561-3p, hsa-miR-4677-3p, hsa-miR-548e-3p, hsa-miR-98-5p, hsa-miR-374a-5p, hsa-miR-3614-5p, hsa-miR-383-5p, hsa-miR-4455, hsa-miR-4534, hsa-miR-665, hsa-miR-6831-5p, hsa-miR-297, hsa-miR-1296-5p, hsa-let-7f-5p, hsa-miR-603, hsa-miR-4770, hsa-miR-146b-3p, hsa-miR-190a-3p, hsa-miR-30c-2-3p, hsa-let-7c-3p,
hsa-miR-4772-5p, hsa-miR-5692c, hsa-miR-1277-5p, hsa-miR-92a-3p, hsa-miR-4756-5p, hsa-let-7i-5p, hsa-miR-4768-5p, hsa-miR-302a-5p, hsa-miR-495-3p, hsa-miR-10b-5p, hsa-miR-769-3p, hsa-miR-466, hsa-miR-7111-5p, hsa-miR-214-3p, hsa-miR-26b-5p, hsa-miR-30e-3p, hsa-miR-320a-3p, hsa-miR-759, hsa-miR-615-3p, hsa-miR-181a-2-3p, hsa-miR-200c-3p, hsa-miR-4684-5p, hsa-miR-324-5p, hsa-miR-513c-3p, hsa-miR-6728-5p,
hsa-miR-342-5p, hsa-miR-539-5p, hsa-miR-548f-3p, hsa-miR-10a-5p, hsa-miR-6856-3p, hsa-miR-520c-3p, hsa-miR-93-5p, hsa-miR-4709-5p, hsa-miR-3941, hsa-miR-6513-5p, hsa-let-7g-5p, hsa-miR-1294, hsa-miR-570-3p, hsa-miR-4672, hsa-miR-605-3p, hsa-miR-513a-3p, hsa-miR-3974, hsa-miR-554, hsa-miR-609, hsa-miR-4692, hsa-miR-6779-3p, hsa-miR-30c-5p, hsa-miR-146b-5p, hsa-miR-339-5p, hsa-miR-200a-5p,
hsa-miR-6867-5p, hsa-miR-3944-5p, hsa-let-7g-3p, hsa-miR-6756-5p, hsa-miR-935, hsa-miR-548h-3p, hsa-miR-6715a-3p, hsa-miR-181d-5p, hsa-miR-3714, hsa-miR-125b-5p, hsa-miR-129-5p, hsa-miR-6507-5p, hsa-miR-4328, hsa-miR-7110-3p, hsa-miR-6719-3p, hsa-miR-6760-5p, hsa-miR-3924, hsa-miR-578, hsa-miR-654-5p, hsa-miR-3914, hsa-miR-506-3p, hsa-miR-143-5p, hsa-miR-4329, hsa-miR-542-3p, hsa-miR-548ah-3p,
hsa-miR-6873-3p, hsa-miR-93-3p, hsa-miR-4494, hsa-miR-155-5p, hsa-miR-4662a-3p, hsa-miR-1258, hsa-miR-130b-5p, hsa-miR-6130, hsa-miR-491-5p, hsa-miR-4654, hsa-miR-1180-3p, hsa-miR-548ao-5p, hsa-miR-6809-3p, hsa-miR-1249-5p, hsa-miR-515-3p, hsa-miR-3173-3p, hsa-miR-6893-5p, hsa-miR-2682-5p, hsa-miR-106a-5p, hsa-miR-520g-3p, hsa-miR-548a-3p, hsa-miR-608, hsa-miR-4514, hsa-miR-4421, hsa-miR-4722-5p,
hsa-miR-6778-3p, hsa-miR-6807-5p, hsa-miR-4484, hsa-miR-4762-5p, hsa-miR-921, hsa-miR-455-5p, hsa-miR-20b-5p, hsa-miR-520h, hsa-miR-4691-3p, hsa-miR-4769-5p, hsa-miR-548c-3p, hsa-miR-4651, hsa-miR-186-5p, hsa-miR-548av-3p, hsa-miR-4658, hsa-miR-519a-3p, hsa-miR-34b-5p, hsa-miR-153-3p, hsa-miR-3152-3p, hsa-miR-18a-5p, hsa-miR-3136-3p, hsa-miR-8485, hsa-miR-5186, hsa-miR-545-3p, hsa-miR-648,
hsa-miR-5581-5p, hsa-miR-6768-5p, hsa-miR-6870-5p, hsa-miR-548aq-3p, hsa-miR-200b-5p, hsa-miR-5011-5p, hsa-miR-519b-3p, hsa-miR-4723-5p, hsa-miR-7151-3p, hsa-miR-580-5p, hsa-miR-20a-5p, hsa-let-7c-5p, hsa-miR-6808-5p, hsa-miR-877-5p, hsa-miR-340-5p, hsa-miR-212-3p, hsa-miR-7155-3p, hsa-miR-4644, hsa-miR-3125, hsa-miR-656-3p, hsa-miR-132-3p, hsa-miR-4653-5p, hsa-miR-548ac, hsa-miR-4433a-3p, hsa-miR-23b-3p,
hsa-miR-361-5p, hsa-miR-6505-3p, hsa-miR-101-3p, hsa-miR-4278, hsa-let-7d-5p, hsa-miR-219a-5p, hsa-miR-3942-3p, hsa-miR-3185, hsa-miR-6766-5p, hsa-miR-449c-5p, hsa-miR-1468-3p, hsa-miR-519e-3p, hsa-miR-548az-3p, hsa-miR-6840-5p, hsa-miR-6884-5p, hsa-miR-8063, hsa-miR-16-5p, hsa-miR-575, hsa-miR-5698, hsa-miR-185-5p, hsa-miR-744-5p, hsa-miR-574-5p, hsa-miR-3175, hsa-miR-210-3p, hsa-miR-18b-5p,
hsa-miR-1301-3p, hsa-miR-4735-3p, hsa-miR-519d-3p, hsa-miR-324-3p, hsa-miR-378a-3p, hsa-miR-4324, hsa-miR-4719, hsa-miR-624-5p, hsa-miR-1271-5p, hsa-miR-619-5p, hsa-miR-6859-5p, hsa-miR-6883-5p, hsa-miR-548au-3p, hsa-miR-8082, hsa-miR-500b-3p, hsa-miR-526b-3p, hsa-miR-5699-3p, hsa-miR-3921, hsa-miR-4716-3p, hsa-miR-6785-5p, hsa-miR-511-3p, hsa-miR-6088, hsa-miR-1237-3p, hsa-miR-223-5p, hsa-miR-4789-5p,
hsa-miR-29b-3p, hsa-miR-374b-5p, hsa-miR-22-3p, hsa-miR-6891-5p, hsa-miR-484, hsa-miR-4316, hsa-miR-3659, hsa-miR-369-3p, hsa-miR-765, hsa-miR-5008-5p, hsa-miR-6731-5p, hsa-miR-10a-3p, hsa-miR-5688, hsa-miR-15b-5p, hsa-miR-410-3p, hsa-miR-100-5p, hsa-miR-6818-5p, hsa-miR-5580-3p, hsa-miR-4725-3p, hsa-miR-6788-3p, hsa-miR-567, hsa-miR-873-5p, hsa-miR-675-3p, hsa-miR-4643, hsa-miR-6833-3p,
hsa-miR-548j-3p, hsa-miR-6782-5p, hsa-miR-4306, hsa-miR-450b-3p, hsa-miR-222-3p, hsa-miR-449b-3p, hsa-miR-153-5p, hsa-miR-541-3p, hsa-miR-6769b-5p, hsa-miR-195-5p, hsa-miR-4500, hsa-miR-5089-5p, hsa-miR-192-5p, hsa-miR-329-3p, hsa-miR-548ax, hsa-miR-30d-3p, hsa-miR-6824-5p, hsa-miR-6127, hsa-miR-6732-3p, hsa-miR-6789-5p, hsa-miR-15a-5p, hsa-miR-124-3p, hsa-miR-1234-3p, hsa-miR-202-3p, hsa-miR-6840-3p,
hsa-miR-193b-3p, hsa-miR-4789-3p, hsa-miR-7153-5p, hsa-miR-17-5p, hsa-miR-6780b-5p, hsa-miR-491-3p, hsa-miR-942-5p, hsa-miR-940, hsa-miR-3147, hsa-miR-4458, hsa-miR-92a-2-5p, hsa-miR-493-3p, hsa-miR-4425, hsa-miR-30a-3p, hsa-miR-4728-5p, hsa-miR-7854-3p, hsa-miR-548d-3p, hsa-miR-1286, hsa-miR-133b, hsa-miR-4698, hsa-miR-3606-3p, hsa-miR-505-5p, hsa-miR-149-3p, hsa-miR-4739, hsa-miR-1249-3p,
hsa-miR-4422, hsa-miR-8085, hsa-miR-548aj-3p, hsa-miR-106b-5p, hsa-miR-505-3p, hsa-miR-1248, hsa-miR-3115, hsa-miR-196a-5p, hsa-miR-6794-5p, hsa-miR-4666b, hsa-miR-605-5p, hsa-miR-33b-3p, hsa-miR-548an, hsa-let-7e-5p, hsa-miR-548z, hsa-miR-6769a-5p

microRNA set: negative regulation of smoothened signaling pathway (GO:0045879)
